GO term: positive regulation of transcription by RNA polymerase III
Species: Arabidopsis thaliana
Database: Gene Ontology annotations
Description: Any process that activates or increases the frequency, rate or extent of transcription mediated by RNA polymerase III.
Identifier: GO:0045945
Synonyms: positive regulation of transcription from Pol III promoter; positive regulation of transcription from RNA polymerase III promoter; up regulation of transcription from RNA polymerase III promoter; up-regulation of transcription from RNA polymerase III promoter; upregulation of transcription from RNA polymerase III promoter
Parent terms: is a regulation of transcription by RNA polymerase III; is a positive regulation of DNA-templated transcription
Regulates: positively regulates transcription by RNA polymerase III
Aspect: biological process
Evidence codes: IBA biological aspect of ancestor

Genes annotated directly (1):
- AT4G39160 (Homeodomain-like superfamily protein): involved in, IBA
